# HP_DEVIATION_OF_TOES

Organism: Homo sapiens
Source: MSigDB 2026.2.Hs, Human Phenotype Ontology

Deviation of toes

Members (133):
EIF4A3, HNRNPR, DLEC1, AKT1, C2CD3, KDM5A, ZNF668, TP63, NUP107, SF3B4, RPL17, ZFX, BCL11A, FGFR1, CHST3, ERF, GTF2IRD1, PIGH, XPO1, ALG3, COL1A1, ATP2B1, FGFR3, MSL2, FAM177A1,
TNXB, CWC27, SPTAN1, GTF2I, KCNJ2, FAAP100, EIF4H, IL11RA, BAZ1B, FLI1, DONSON, SLC16A2, CKAP2L, FHL1, TAF4, TCF12, TRMT10A, SLC29A3, BUD23, ELN, PCDHGC4, PPP1R15B, HEATR3, ATL3, SCAF4,
PYCR1, VPS37D, ERBB2, RNF6, B3GAT3, CLIP2, GNPNAT1, REL, HOXA13, RFC2, EHMT1, ERMARD, WWOX, LIMK1, NFIX, MLXIPL, RSPRY1, TGFBR2, BMPR1B, SALL1, B3GALT6, STX1A, FRA10AC1, TTI2, METTL27,
SOX9, KAT6A, NONO, TMEM270, COG8, ITCH, TBL2, EZH2, KCNJ5, TWIST1, DNAJC30, RFX7, USP9X, H4C9, ZRSR2, FGFR2, CHST11, USP7, DYRK1A, ALPK3, FKBP6, ZMIZ1, GTF2IRD2, ZNF469, CREBBP,
SRY, ACVR1, BMP2, XYLT1, PRDM5, CHSY1, YY1, NCF1, SCARF2, RAB3GAP2, RBBP8, SATB2, HOXD13, DACT1, ZEB2, AEBP1, SMARCA2, KCNN3, EP300, CDKL5, HEPHL1, MYH3, KCNH1, TSHZ3, FLNA,
FGF9, ATP6V1B2, MED16, GDF5, GBA1, PSMB8, COL1A2, NOG

Exact source: HP:0100498
